Compound: Betamethasone sodium phosphate
Species: Homo sapiens
Database: DSigDB
Evidence: approved drug, PubChem bioassay activity

Targets (2):
- AR (androgen receptor): Ratio Potency (uM) 0.00141027 uM; Potency 0.0016 uM; Potency 0.005 uM
- NR3C1 (nuclear receptor subfamily 3 group C member 1): Ratio Potency (uM) 0.0170858 uM; Potency 0.0224 uM
